C8orf34 (Homo sapiens): relations recorded in MSigDB transcription factor motif sets

C8orf34 has its expression controlled by MECOM; POU2F1.